ESA1 (NuA4 histone acetyltransferase complex catalytic subunit ESA1)
Saccharomyces cerevisiae, TFLink, small- and large-scale evidence

Targets (1251):
AAC3, ACA1, ACC1, ACH1, ACK1, ACO1, ACO2, ACS1, ACT1, ADA2, ADE16, ADE3, ADH3, ADH6, ADI1, ADO1, ADP1, ADR1, ADY2, ADY4, AFG3, AFR1, AGE1, AGP1, AGX1,
AHC1, AHP1, AIM14, AIM17, AIM19, AIM25, AIM26, AIM29, AIM36, AKL1, ALA1, ALD4, ALD6, ALG14, AMD1, AMD2, AMN1, ANB1, ANP1, ANY1, APC1, APD1, APE1, API2, APL4,
APM3, APS3, AQR1, AQY1, ARA2, ARB1, ARE2, ARG1, ARG3, ARG80, ARN1, ARO10, ARO3, ARO8, ART10, ASF2, ASI1, ASK1, ASK10, ASN1, ASN2, AST2, ATG1, ATG10, ATG15,
ATG23, ATG26, ATG27, ATG31, ATG33, ATG39, ATG41, ATO2, ATO3, ATP1, ATP10, ATP14, ATP2, ATP25, ATP7, ATR1, AVT3, AVT7, BAG7, BAP2, BBC1, BBP1, BCH2, BDF1, BDF2,
BDH2, BET5, BIO2, BIO3, BIO5, BMT5, BNA2, BOP2, BOP3, BOR1, BRE4, BRP1, BRR1, BTN2, BUD22, BUD27, BUD3, BUD31, BUD7, BUD9, BUR2, BUR6, CAB2, CAC2, CAM1,
CAN1, CAR1, CAR2, CAT2, CBT1, CCA1, CCR4, CCT4, CCT5, CCT6, CCW12, CCW14, CCW22, CDA2, CDC14, CDC19, CDC26, CDC4, CDC42, CDC48, CDC55, CDS1, CGR1, CHC1, CHO2,
CHS2, CHS3, CHS7, CIK1, CIN1, CIS1, CIS3, CIT1, CIT2, CKS1, CLB5, CLB6, CLN2, CLN3, CLU1, CNL1, COA3, COA6, COG2, COG8, COQ6, COR1, COX20, COX23, CPA1,
CPA2, CPR1, CPR4, CPR6, CPR8, CRH1, CRZ1, CSI2, CSM1, CSM3, CSR2, CTH1, CTK2, CTO1, CTR2, CTT1, CUE4, CUE5, CUP9, CUS1, CWC23, CWP2, CYB2, CYC1, CYC3,
CYR1, CYT2, DAL3, DAL5, DAL80, DAM1, DAP1, DAS1, DBP10, DBP7, DCC1, DCD1, DCP2, DCV1, DDR2, DDR48, DED1, DED81, DIA3, DIC1, DID2, DIF1, DIG1, DIP5, DIS3,
DLD1, DLD3, DLS1, DMA1, DOT6, DPH6, DRS1, DSF1, DSF2, DUF1, DUR1, DUS3, EAF3, EAR1, ECL1, ECM12, ECM13, ECM27, ECM29, ECM3, ECM33, EFB1, EFM1, EFT1, EGD1,
EGD2, EGH1, EIS1, EMG1, EMP24, ENA1, ENB1, ENO1, ENT2, ENT5, ENV9, EPL1, ERG1, ERG11, ERG2, ERG25, ERG27, ERG3, ERG4, ERG5, ERG6, ERG9, ERP2, ERV14, ERV15,
ERV46, ESC8, EST3, EXG1, FAA1, FAA4, FAR10, FAR3, FAS1, FAS2, FBA1, FBP1, FCF1, FDH1, FES1, FET4, FIT2, FLC1, FLC2, FLO8, FLR1, FMP25, FMP45, FMP48, FOL2,
FRE8, FRS1, FRS2, FRT1, FRT2, FSF1, FTR1, FUI1, FUM1, FUN30, FUS1, FYV12, FYV5, FYV6, GAC1, GAL1, GAL10, GAL3, GAP1, GAS5, GAT1, GAT2, GCD6, GCN20, GCN4,
GCY1, GDB1, GDH1, GDI1, GFD2, GGA1, GIC1, GIC2, GID7, GID8, GIP2, GIP3, GIR2, GIS1, GIS3, GIS4, GLD1, GLK1, GLN1, GLT1, GLY1, GMC1, GND1, GND2, GNP1,
GNT1, GPC1, GPD1, GPD2, GPH1, GPI16, GPM1, GRX3, GSC2, GSH1, GSP2, GTT3, GUT1, GYP7, HAA1, HAC1, HAP1, HAP3, HAP4, HAS1, HBT1, HCH1, HEF3, HEK2, HER1,
HHF1, HHO1, HHT1, HHY1, HIS1, HIS2, HIS4, HIT1, HKR1, HLR1, HMF1, HMG1, HMS1, HMS2, HMX1, HNT1, HOC1, HOF1, HOG1, HOR7, HOS3, HOT1, HPC2, HRR25, HSC82,
HSH49, HSL1, HSL7, HSP12, HSP150, HSP26, HSP42, HSP60, HSP78, HST3, HUG1, HXK1, HXK2, HXT11, HXT13, HXT3, HXT5, HXT7, HXT8, HXT9, HYM1, HYP2, ICL1, ICS2, ICS3,
ICT1, IDH1, IDH2, IDI1, IES4, IES5, IES6, IGD1, ILS1, ILV2, ILV5, ILV6, IMA2, IMA4, IMA5, IMD2, IMD3, IME1, IML3, INH1, INO1, INP2, INP54, IOC4, IPT1,
IRA2, IRC13, IRC15, IRC16, ISA1, ISC10, ISD11, ISM1, ISU1, ISU2, ISW2, ITR1, IXR1, IZH1, JEN1, JHD2, JIP4, JJJ2, KAE1, KAR2, KCC4, KEL3, KEX1, KGD2, KIP3,
KNH1, KNS1, KRE2, KRE33, KRE5, KRE6, KRE9, KRR1, KSP1, KTI11, KTR1, KTR5, LAG2, LAT1, LCB1, LCB3, LCB5, LCL1, LDB7, LEA1, LEU1, LEU2, LEU4, LIP1, LPX1,
LSB6, LSM5, LSM7, LSO2, LST8, LYS20, LYS21, MAM3, MAN2, MBF1, MCD4, MCM1, MCM3, MCR1, MDG1, MDH1, MDH2, MDJ1, MDM31, MDM32, MDM34, MDM38, MDS3, MDV1, MDY2,
MEP1, MEP3, MET14, MET17, MET2, MET30, MET31, MET4, MGA1, MGA2, MGR1, MHP1, MIC19, MIG1, MIM1, MIM2, MIP6, MIT1, MLH2, MLP1, MLP2, MLS1, MMR1, MNL1, MNL2,
MNN1, MNN4, MNT3, MOD5, MOG1, MON1, MOT1, MOT3, MPC2, MPC3, MPS3, MRD1, MRM1, MRM2, MRP13, MRP4, MRP7, MRPL10, MRPL11, MRPL15, MRPL16, MRPL3, MRPL4, MRPS35, MRS3,
MSA1, MSC3, MSH4, MSN2, MSN4, MSP1, MSS1, MTC6, MTC7, MTD1, MTH1, MTL1, MTR3, MUD1, MYO2, MYO4, MYO5, NAG1, NAN1, NAS2, NAT3, NCE102, NCE103, NDE1, NDJ1,
NDL1, NET1, NKP1, NMA1, NMD2, NNK1, NNR2, NOC4, NOP12, NOT5, NPR2, NPR3, NRM1, NRT1, NSE1, NTA1, NTC20, NTE1, NUM1, NUP1, NUP116, NUP188, NUP192, NUP2, OAC1,
OCA5, OLE1, OM14, OM45, OPI3, OPT1, ORM2, ORT1, OST5, OSW7, OXA1, OYE2, OYE3, PAF1, PAN1, PAR32, PAT1, PAU11, PBI2, PCK1, PCL1, PCL10, PCL5, PCL6, PCM1,
PCS60, PCT1, PDI1, PDR1, PDR10, PDR15, PDR16, PDR3, PDR5, PDR8, PDS5, PET117, PET123, PET9, PEX1, PEX2, PEX21, PEX25, PEX27, PEX28, PFK2, PFS1, PGA2, PGK1, PGM1,
PGM2, PHM7, PHM8, PHO23, PHO4, PHO8, PHO91, PIB2, PIL1, PIM1, PKH1, PLB1, PLM2, PMA1, PMA2, PMD1, PMP1, PMP2, PMP3, PMR1, PMT2, PMT3, PMT7, PNO1, POL32,
POM34, POR1, POR2, POX1, PPN1, PPS1, PPT1, PRB1, PRC1, PRD1, PRE1, PRE2, PRE5, PRE7, PRK1, PRM4, PRM8, PRP6, PRR2, PRY1, PRY2, PRY3, PSD2, PSH1, PSP1,
PSP2, PSR1, PSR2, PTA1, PTP1, PTP3, PTR2, PTR3, PUB1, PUF2, PUF3, PUG1, PUN1, PUP1, PUP3, PUT1, PUT3, PUT4, PXL1, PXR1, PYC1, PYK2, QCR6, RAD14, RAD51,
RAD54, RAD7, RAS2, RBA50, RCF2, RDH54, RDS3, REB1, REC8, REG2, REH1, RFT1, RFU1, RGD1, RGI2, RGL1, RGS2, RHB1, RIB1, RIB3, RIM15, RIM4, RIM8, RIO1, RIO2,
RIP1, RKM3, RKR1, RMI1, RNH203, RNR2, RNR4, ROT2, ROX1, ROX3, RPA12, RPA135, RPA14, RPA34, RPB4, RPB8, RPC10, RPC17, RPC37, RPH1, RPI1, RPL10, RPL11A, RPL11B, RPL12A,
RPL13A, RPL13B, RPL14A, RPL15B, RPL16A, RPL16B, RPL17A, RPL17B, RPL18A, RPL19A, RPL19B, RPL1A, RPL1B, RPL20A, RPL20B, RPL21A, RPL21B, RPL23B, RPL24A, RPL24B, RPL25, RPL26A, RPL26B, RPL27A, RPL27B,
RPL28, RPL29, RPL2A, RPL2B, RPL30, RPL31A, RPL31B, RPL32, RPL33A, RPL33B, RPL34A, RPL34B, RPL35A, RPL36B, RPL37A, RPL37B, RPL38, RPL39, RPL40A, RPL40B, RPL41A, RPL41B, RPL42A, RPL42B, RPL43A,
RPL5, RPL6A, RPL6B, RPL7A, RPL8A, RPL8B, RPL9A, RPL9B, RPM2, RPN4, RPO21, RPP1B, RPP2A, RPS0A, RPS0B, RPS10A, RPS10B, RPS11A, RPS11B, RPS14A, RPS15, RPS16A, RPS16B, RPS17A, RPS17B,
RPS18A, RPS18B, RPS19A, RPS19B, RPS1A, RPS1B, RPS2, RPS21B, RPS22A, RPS23A, RPS23B, RPS24A, RPS24B, RPS25A, RPS25B, RPS26A, RPS26B, RPS27A, RPS27B, RPS29A, RPS29B, RPS3, RPS30B, RPS31, RPS4A,
RPS4B, RPS5, RPS6A, RPS6B, RPS7A, RPS7B, RPS8A, RPS8B, RPS9A, RPS9B, RPT2, RRN11, RRN6, RRP42, RRS1, RRT15, RRT5, RRT6, RSB1, RSC30, RSM10, RSM26, RSM27, RSM7, RSN1,
RTA1, RTK1, RTS3, RXT3, SAM1, SAM35, SAP155, SAP4, SAT4, SBA1, SBP1, SCO1, SCT1, SDH1, SDH2, SDH6, SDP1, SDS23, SDS24, SEC10, SEC31, SEC7, SED1, SED4, SEM1,
SER1, SES1, SFC1, SFK1, SFP1, SGA1, SGF29, SGO1, SHE10, SHM1, SHM2, SHU1, SIL1, SIM1, SIS1, SIS2, SIT1, SIT4, SKG6, SKN1, SKN7, SKS1, SLA1, SLM4, SLO1,
SLS1, SLU7, SLX8, SML1, SMT3, SNA2, SNC2, SND1, SND3, SNF11, SNO2, SNQ2, SNX4, SOD1, SOH1, SOK2, SOL2, SOM1, SOP4, SPC25, SPG4, SPO12, SPO14, SPO19, SPO20,
SPO24, SPO73, SPO74, SPO77, SPT20, SPT7, SPT8, SRB6, SRB8, SRC1, SRF1, SRL1, SSA1, SSA3, SSA4, SSC1, SSK1, SSK22, SSM4, SSP1, SSP120, STE20, STE50, STE6, STL1,
STP3, STP4, STR3, STT3, STU1, SUA5, SUE1, SUR1, SUR2, SUT1, SVP26, SWC3, SWI1, SWI3, SXM1, SYG1, TAD2, TAE1, TAH11, TAL1, TAT2, TBF1, TBS1, TCB1, TCM62,
TDA1, TDA3, TDA4, TDH1, TDH2, TDH3, TEC1, TEF1, TEM1, TEN1, TFS1, TGL2, TGL3, TGL4, TGL5, THI2, THI20, THI4, THI6, THI7, THI72, THI74, TIF4631, TIM10, TIM12,
TIM13, TIM21, TIM23, TIP1, TIP20, TIP41, TKL1, TKL2, TLD1, TLG2, TMA10, TMA108, TNA1, TOG1, TOM40, TOM71, TOS3, TOS4, TOS8, TPO1, TPO2, TPO4, TPS1, TPS2, TRF5,
TRM12, TRM13, TRX1, TRZ1, TSA1, TSL1, TSR1, TSR4, TUB2, TUP1, TY1A-A, TY1A-DR2, TY1A-DR3, TY1A-DR4, TY1A-DR5, TY1A-GR3, TY1A-JR2, TY1A-LR3, TY1A-ML1, TY1A-ML2, TY1A-MR1, TY1A-NL1, TY1A-NL2, TY1A-OL, TY1A-OR,
TY1A-PL, TY1A-PR1, TY1A-PR3, TY1B-DR3, TY1B-DR4, TY1B-DR5, TY1B-GR3, TY1B-JR2, TY1B-LR3, TY1B-ML1, TY1B-ML2, TY1B-MR1, TY1B-NL1, TY1B-NL2, TY1B-OL, TY1B-OR, TY1B-PL, TY1B-PR1, TY1B-PR3, TY2A-DR1, TY2A-DR3, TY2A-F, TY2A-OR1, TY2B-DR1, TY2B-DR3,
TY2B-F, TY2B-OR1, TY3A-G, TY3A-I, TY3B-G, TY3B-I, TY4A-H, TY4A-J, TY4B-H, TYE7, TYW3, UBA2, UBC5, UBC8, UBI4, UBP10, UBP3, UBP9, UBX6, UFO1, UGA3, UGA4, UGO1, UGP1, UPS1,
UPS2, URA10, URA4, URA6, URA7, USB1, USV1, UTH1, UTP20, UTP22, UTP6, UTP9, UTR5, VHC1, VHR1, VHR2, VHS1, VID22, VID24, VIK1, VMA13, VMA3, VMA5, VMA6, VMA9,
VOA1, VPH2, VPS36, VPS53, VPS71, VPS73, VPS8, WAR1, WHI5, WSC4, WTM1, XBP1, YAH1, YAK1, YAP1, YAP1801, YAP1802, YAP3, YAP5, YAP6, YAT1, YCS4, YCT1, YEA6, YEH1,
YET3, YGK1, YGK3, YGP1, YHM2, YHP1, YKU70, YKU80, YME1, YME2, YML6, YMR1, YOP1, YOR1, YOX1, YPT11, YRF1-1, YRF1-3, YRF1-5, YRF1-6, YTA7, YTM1, YVC1, ZEO1, ZPR1,
ZWF1
